Organism: Mus musculus
Source: Rat Genome Database disease ontology annotations
Evidence codes: IAGP association of genotype and phenotype; ISO sequence orthology

Genes annotated directly (1):
- Acox1 (acyl-Coenzyme A oxidase 1, palmitoyl): IAGP from MouseDO; ISO from CTD; ISO from OMIM; 2 more

Disease: peroxisomal acyl-CoA oxidase deficiency
A peroxisomal disease that is characterized by hypotonia and seizures in the neonatal period and neurological regression in early infancy that has material basis in homozygous mutation in the ACOX1 gene on chromosome 17q25.1.
Identifier: DOID:0050797
Synonyms: ACYL-COA OXIDASE DEFICIENCY; peroxisomal acyl-coenzyme A oxidase; pseudoneonatal adrenoleukodystrophy; straight-chain ACYL-COA oxidase deficiency
Parent terms: is a autosomal recessive disease; is a adrenoleukodystrophy; is a lipid metabolism disorder; is a peroxisomal disease
